GO term: response to cholesterol
Species: Sus scrofa
Database: Gene Ontology annotations
Description: Any process that results in a change in state or activity of a cell or an organism (in terms of movement, secretion, enzyme production, gene expression, etc.) as a result of a cholesterol stimulus.
Identifier: GO:0070723
Parent terms: is a response to sterol; is a response to alcohol
Child terms with annotated genes: cellular response to cholesterol (8)
Aspect: biological process
Evidence codes: IEA electronic annotation; ISS sequence or structural similarity

Genes annotated directly (2):
- CCL3L1 (chemokine (C-C motif) ligand 3-like 1): involved in, ISS
- TGFB1 (transforming growth factor beta 1): involved in, ISS; IEA

Genes annotated directly: involved in, IEA (4):
- ABCA2 (ATP binding cassette subfamily A member 2)
- PMVK (phosphomevalonate kinase)
- SMAD2 (SMAD family member 2)
- TGFBR1 (transforming growth factor beta receptor 1)

Further genes annotated to more specific terms (8):
CES1, CYP7A1, GPLD1, GPR155, LRP6, MLC1, OSBPL7, SMO
